(2E)-enoyl-CoA hydratase activity
Sus scrofa, Gene Ontology annotations

Catalysis of the reaction: a (3R)-3-hydroxyacyl-CoA = a (2E)-enoyl-CoA + H2O.

Identifier: GO:0080023
Synonyms: (3R)-3-hydroxyacyl-CoA dehydratase activity; 3R-hydroxyacyl-CoA dehydratase activity
Parent terms: is a 3-hydroxyacyl-CoA dehydratase activity
Child terms with annotated genes: very-long-chain (3R)-3-hydroxyacyl-CoA dehydratase activity (4)
Aspect: molecular function
Evidence codes: IEA electronic annotation

Genes annotated directly (1):
- HSD17B4 (hydroxysteroid 17-beta dehydrogenase 4): enables, IEA

Further genes annotated to more specific terms (4):
- HACD2 (3-hydroxyacyl-CoA dehydratase 2)
- HACD3 (3-hydroxyacyl-CoA dehydratase 3)
- HACD4 (3-hydroxyacyl-CoA dehydratase 4)
- HACD1 (3-hydroxyacyl-CoA dehydratase 1)
